# ZGLP1 (zinc finger GATA like protein 1)

Organism: Homo sapiens
Source: ChEA3 tissue library, lung
Content: genes co-expressed with the factor in samples of this tissue

Co-expressed genes (300):
ISCA1, STMP1, RAB37, H2BC11, PYCR2, PLCD4, H2BC9, NAT8B, ALOX12, H4C9, RP11-1180F24.1, GFI1B, LY6G6F, ACRBP, GP6, NFE2, H4C15, CMTM5, TREML1, CPNE5, ITGA2B, PF4, AC007906.1, SNCA, CLEC1B,
HBQ1, NT5M, LIMS1, CFAP161, DYTN, SCGB1C2, H2AC6, AMT, CABP5, RGS6, ANKRD55, GP1BA, TMEM40, TRIM58, PPBPP2, MPIG6B, PIP4P2, GATA1, PTCRA, P2RX1, TMEM91, EMC3, RP11-578F21.9, DDX11L9, GNAZ,
PPBP, RGS10, CXCR2P1, PTP4A2P2, RP3-370M22.8, GRAP2, SCGB1C1, TUBA8, MLH3, METTL21EP, AKAP19, GP9, PVALB, GNG11, RGS18, MED12L, TNNC2, CETP, SLFN14, FKBP1B, PCP2, SPX, DAPP1, RP11-142C4.5, AQP10,
PLA2G12A, MTFR1L, DDX11L2, GLYATL1P1, MARCHF2, SMIM5, GLYATL1P2, AGBL5, GNB5, RUFY1, INKA1, PLEKHA8P1, MAP3K7CL, MINDY1, BEND2, P2RY12, SELP, DDX11L16, MFSD2B, NT5C3A, HEMGN, MARCKSL1P2, GMPR, TRBV7-5, SPDYC,
NEK4, FRMD3, TRPC2, RSPH14, ENKUR, MIR1199, LAMTOR1, AP000705.8, MTHFD2L, LY6G5C, ATL1, LY6G6D, CCT6A3P, CIDECP1, PXT1, RP11-550F7.1, KIF28P, LGALS12, MAX, TSPAN33, NDUFAF3, GPR55, BANK1, ENPP7P8, PARVB,
ZNF271P, TLK1, GSTA6P, ST3GAL3, OST4, CA2, THEM5, PLAAT1, GASK1A, TUBB1, MPP1, TAL1, DNM3, TCTA, LYPLAL1, WHAMMP2, SMIM3, VN1R110P, GUCY1B1, SEPTIN5, CAVIN2, LAMP5, JSRP1, TMEM185A, PRKAR2B,
KIF2A, MORC1, XK, PF4V1, NRGN, CCT6A2P, RP11-142C4.4, DDX11L10, MFAP3L, MAP1LC3B, AC098614.2, LIPC, SVIP, TMEM140, PGRMC1, SNN, CAMTA1, TRIM40, DAMA-236L13.19, RAB4A, PADI4, SNAP23, ACSBG1, TXNL4B, SH3TC2,
H3C12, HACD4, ZMYND12, EFHC2, SCLT1, RSU1, TGFB1I1, FAXDC2, NCOA4, CCDC175, ITGB3, PGBD4P1, DDX11L1, RRM2P3, GRB14, NCBP2L, GPX1, TM6SF1, CDH20, HEXIM2, CRYL1, GP5, PRUNE1, MLC1, GGTA1P,
EGF, XPNPEP1, GET1, ASS1P1, TAOK3, FO538757.2, ARGFX, NMNAT3, H1-6, TMCC2, PTPN18, TRAPPC1, SLC18A2, ZCCHC17, H2BC12L, ZNF781, HTR2A, RP11-798K23.5, MIGA2, CHRNA2, ARGFXP1, STON2, DMTN, H3P4, SCN1B,
CTC-435M10.3, ZNF185, KY, DCLRE1A, CYB5D2, MMD, M1AP, EHD3, SSX2IP, GNG8, CLEC2L, AL356053.1, ILK, TBXA2R, AZU1, ANKDD1B, CARD19, CTSA, ACCSL, SWI5, NIPSNAP3B, ARHGAP6, LDLRAP1, H2BC21, SH3BGRL2,
TSPAN2, RHCE, YIF1B, CAPN11, OR2W3, CMTM2, OR51E2, LOXHD1, H4C1, PTGS1, FERMT3, TMC3, ESAM, SLC24A3, LSMEM1, MPL, LIMS3, LANCL3, SCFD2, PDZK1IP1, SH3BGRL, LSM1, DDX11L5, BPIFB3, H2BC12,
SEC14L5, ELOVL7, AVPR1A, PCYT1B, FAM81B, UIMC1, MEPCE, MTRF1L, BBLN, WBP2, AC002314.4, XXBAC-BPG32J3.20, LY6G6E, GIPC3, MCUR1, CLU, OR2B6, TPT1P4, ARPC1B, SLC8A3, ANK1, TRAPPC2, LPAR5, WDR31, GLYATL1
